# RAC3

Organism: Homo sapiens
Source: Harmonizome dataset Pathway Commons Protein-Protein Interactions
Set type: interacting protein
Association: protein-protein associations from low-throughput or high-throughput protein-protein interaction data
Measurement: association by data aggregation

ras-related C3 botulinum toxin substrate 3 (rho family, small GTP binding protein Rac3). The protein encoded by this gene is a GTPase which belongs to the RAS superfamily of small GTP-binding proteins. Members of this superfamily appear to regulate a diverse array of cellular events, including the control of cell growth, cytoskeletal reorganization, and the activation of protein kinases. [provided by RefSeq, Jul 2008] (NCBI Entrez Gene Database, 5881)

Genes (301):
MSANTD4, MCF2L, HOXC9, RBM39, ARCN1, DYNLL2, ARHGAP15, DES, HEY1, CTPS1, CREBBP, CDC23, SKA3, GSTP1, ARHGAP19, ARHGAP5, RAB8B, TMPO, ZNF768, OBSCN, RAB23, RPL11, UBC, FAM13A, SNX3,
SRGAP1, ARHGAP11B, BCR, ARHGAP12, PLEKHG2, ARHGEF2, GFAP, ARHGAP17, SMARCA5, NACA, ARL1, THOC2, RABAC1, LSM2, MKI67, TAF15, WDR41, FGD2, SRGAP2, TNPO2, HOXB9, PLS3, RPS4X, FAM13B, ARAP1,
IER3IP1, SYDE2, HIVEP2, SOS1, RHOC, ARHGEF12, COA5, ARAP3, CPSF6, LENG1, GCN1, MYO9B, BACH1, FBXL19, FLYWCH1, ARHGDIB, ARHGAP39, ARHGAP31, ARHGAP9, DAZAP1, VAV3, MYL6, RAB1A, FIP1L1, LDHB,
WDR48, C1orf35, TF, SERPINE1, TRIP11, CEP55, FGD1, RHOA, SACK1D, ARHGEF18, VAT1, ARHGAP6, XPO1, SSBP1, CAD, HNF1A, TRIP10, CSE1L, RALBP1, MCF2, RPS10, ARHGAP8, RCBTB1, RPL30, SYDE1,
TAGAP, RPS14, H1-3, RASGRF2, ARHGAP29, NAP1L1, RER1, TIMM44, INPP5B, SMARCB1, RAE1, CLASP1, CWC15, RSRC1, ARHGAP36, ARHGDIA, RAN, ARHGEF6, RAB10, ITSN1, ARHGEF3, KALRN, COL1A1, DEPDC1B, UPF2,
ARHGEF9, XPO5, RBFOX2, STARD13, CIB1, AKAP13, SRP19, GTSE1, FGD4, TARDBP, SEC24B, SRGAP3, HNRNPA1, RACGAP1, TMED10, ESR1, ARHGAP35, VAV1, MAP3K4, SNRNP35, RARA, CHAF1A, NGEF, RELA, ARHGEF17,
MED8, TNPO1, CDC42, OPHN1, ARHGAP44, ABL1, ARHGAP25, LSM14A, SNRPE, CHN2, ARHGAP24, ARHGAP26, TIAM2, PIK3R2, YKT6, PRC1, ARHGAP1, SSRP1, CFL1, ASF1A, GNL3L, XIAP, SNRPA, WAS, ARHGAP18,
IPO5, NEFM, NET1, MAZ, ZMAT5, ARL8B, ESS2, ARHGAP22, BCAS2, BCL7C, CNOT12, FGD3, FIS1, CACYBP, ARHGEF16, ARHGAP4, RPS28, CAMSAP3, PTBP3, TERF2, CCDC59, CELF2, TRIO, ARAP2, ARHGAP45,
PDCD7, COX5B, MAP7D2, ARHGAP40, ZNF706, RBM41, ECT2, NUP50, PRPF19, RWDD1, HOXA9, DNAJA2, ARHGEF4, RHOB, GIPC1, MYL12A, RPS7, HMMR, SOS2, AR, POLR2A, TP53, A2M, NRBP1, MSX1,
HSP90AA1, ARHGAP20, HIKESHI, YIPF1, OCRL, ARHGAP30, GATAD2A, ANXA2, NUP155, MAP3K1, MZT2B, TFCP2, PAK2, HMGB1, STARD8, MARK2, RPL38, HOXC8, TIA1, SRI, PAK3, TRIM33, PPIL1, CHN1, CUL2,
PRMT1, PDCD6, SEPTIN9, ARHGAP28, TUBA1C, SNAP29, UPF1, ARHGAP33, KLF16, RXRA, TUBA1A, NUCLEOLIN, BET1, PAK1, ANAPC10, DLC1, VAV2, PRPF31, ARHGEF7, RPS19BP1, RPRD1A, RPS11, MED30, RPL35A, SEC16A,
RPS27, ACTR1A, DEPDC7, ARHGAP23, NCOR1, AP3B1, PLEKHG5, DNAJC9, TNRC6C, ANKRD11, TXN, TIAM1, GMIP, ARHGAP11A, ABR, TUBB, DDX46, MYH10, RNPC3, MARCKS, TOPBP1, CDK2, ASH2L, ARHGEF11, SF3B5,
ALYREF

Link: http://www.ncbi.nlm.nih.gov/gene/5881
